Pathway: allograft rejection pathway
Species: Rattus norvegicus
Database: Rat Genome Database Pathway Ontology annotations
Description: Allograft or transplant rejection results from the recipient's autoimmune response to non-self antigens.
Identifier: PW:0001025
Synonyms: chronic allograft dysfunction pathway
Parent terms: is a immune system disease pathway
Evidence codes: IEA electronic annotation; IMP mutant phenotype

Genes annotated directly (1):
- Ighm: IMP PMID:21038471

Genes annotated directly: IEA from KEGG (59):
- Cd28 (Cd28 molecule)
- Cd40 (CD40 molecule)
- Cd40lg (CD40 ligand)
- Cd80 (Cd80 molecule)
- Cd86 (CD86 molecule)
- Fas (Fas cell surface death receptor)
- Faslg (Fas ligand)
- Gzmb (granzyme B)
- Ifng (interferon gamma)
- Il10 (interleukin 10)
- Il12a (interleukin 12A)
- Il12b (interleukin 12B)
- Il2 (interleukin 2)
- Il4 (interleukin 4)
- Il5 (interleukin 5)
- Prf1 (perforin 1)
- RT1-A1 (RT1 class Ia, locus A1)
- RT1-A2 (RT1 class Ia, locus A2)
- RT1-A3 (RT1 class I, locus A3)
- RT1-Ba (RT1 class II, locus Ba)
- RT1-Bb (RT1 class II, locus Bb)
- RT1-CE1 (RT1 class I, locus1)
- RT1-CE10 (RT1 class I, locus CE10)
- RT1-CE11 (RT1 class I, locus CE11)
- RT1-CE12 (RT1 class I, locus CE12)
- RT1-CE13 (RT1 class I, locus CE13)
- RT1-CE14 (RT1 class I, locus CE14)
- RT1-CE15 (RT1 class I, locus CE15)
- RT1-CE16 (RT1 class I, locus CE16)
- RT1-CE2 (RT1 class I, locus CE2)
- RT1-CE3 (RT1 class I, locus CE3)
- RT1-CE4 (RT1 class I, locus CE4)
- RT1-CE5 (RT1 class I, locus CE5)
- RT1-CE7 (RT1 class I, locus CE7)
- RT1-Cl (RT1 class Ib, locus Cl)
- RT1-Da (RT1 class II, locus Da)
- RT1-Db1 (RT1 class II, locus Db1)
- RT1-DMa (RT1 class II, locus DMa)
- RT1-DMb (RT1 class II, locus DMb)
- RT1-DOa (RT1 class II, locus DOa)
- RT1-DOb (RT1 class II, locus DOb)
- RT1-Ha (RT1 class II, locus Ha)
- RT1-M1-2 (RT1 class I, locus M1, gene 2)
- RT1-M1-4 (RT1 class I, locus M1, gene 4)
- RT1-M10-ps1 (RT1 class I, locus M10, pseudogene 1)
- RT1-M2 (RT1 class Ib, locus M2)
- RT1-M3-1 (RT1 class Ib, locus M3, gene 1)
- RT1-M4 (RT1 class Ib, locus M4)
- RT1-M6-1 (RT1 class I, locus M6, gene 1)
- RT1-M6-2 (RT1 class I, locus M6, gene 2)
- RT1-N1 (RT1 class Ib, locus N1)
- RT1-N2 (RT1 class Ib, locus N2)
- RT1-N3 (RT1 class Ib, locus N3)
- RT1-O1 (RT1 class Ib, locus O1)
- RT1-S3 (RT1 class Ib, locus S3)
- RT1-T18 (RT1 class Ib, locus T18)
- RT1-T24-1 (RT1 class I, locus T24, gene 1)
- RT1-T24-4 (RT1 class I, locus T24, gene 4)
- Tnf (tumor necrosis factor)
